# larval DO1 motor neuron

Organism: Drosophila melanogaster
Source: Alliance of Genome Resources curated wild-type expression

Larval motor neuron that innervates the dorsal oblique muscle 1 (muscle 9) via type Ib synapses (Landgraf et al., 1997; Hoang and Chiba, 2001; Meng et al., 2019). It it the first born U neuron, developing from the first ganglion mother cell that differentiates from neuroblast NB7-1 (Cleary and Doe, 2006; Meng et al., 2019; Seroka et al., 2020). It has a bipolar morphology and a contralateral dendritic arbor (Seroka and Doe, 2019; Meng et al., 2019).

Genes expressed here (4):
- hb (hunchback): (embryonic stage 16, immunohistochemistry) PMID:22219354
- tj (traffic jam): (embryonic stage 17(ii), in situ reporter) PMID:31641138; (embryonic stage 15, in situ reporter) PMID:31641138; 11 more
- eve (even skipped): (embryonic stage 16, immunohistochemistry) PMID:22219354
- grn (grain): (embryonic stage 13, in situ reporter) PMID:16540509; (embryonic stage 12, in situ reporter) PMID:16540509; 1 more

Further genes annotated to more specific terms (1):
per

Identifier: FBbt:00110225
Synonyms: MN-DO1 neuron; MN9-Ib; U1 motor neuron; U1 neuron
Parent terms: is a U neuron; is a type Ib motor neuron; is a larval internal muscle motor neuron
Child terms with annotated genes: larval A1-7-innervating DO1 motor neuron (2)
